CBX2 (chromobox 2)
Homo sapiens, ChEA3 tissue library, hematopoietic

Content: genes co-expressed with the factor in samples of this tissue

Co-expressed genes (300):
TUBB, CENPVL3, TRIM28, FADS2, DHCR24, FASN, PRPF19, LSS, LMNB1, HMGCS1, MAZ, LMNB2, TYMS, TUBA1B, FKBP4, YWHAG, NALF2, SPINDOC, DHCR7, MCM2, ZBTB12, ILF3, ZNF488, KHSRP, SSRP1,
PLA2G3, HMGCR, NUCLEOLIN, PTBP1, SREBF2, EIF5A, SENP3, HSPA8, IDH2, MTA1, EIF4G1, PSMD3, FBXL19, FDFT1, NXPH2, GANAB, U2AF2, WDR5, TTLL12, LRP5, ZNF664, GNB1, FADS1, HMGA1, RCC2,
SCD, HNRNPA2B1, STMN3, SRSF1, CALR, MTA2, HNRNPM, FUS, EIF3B, EEF2, PCNA, LRRC59, TNRC18, ASPNAT, PPP6R1, DDB1, UBTF, CDK4, GAL3ST3, RAC3, ARHGDIA, HNRNPUL2-BSCL2, EGFL7, ESYT1, HNRNPK,
C1QBP, MARCKSL1, ZNF768, H2AX, PADI3, USP5, ACAT2, TRAF7, CLUH, KPNB1, PARP1, MYC, INSIG1, NONO, CILP, GAPDHP60, NOP9, MLC1, NRROS, AC011330.5, ACLY, TELO2, MCM6, SLC7A1, NPM3,
RALY, CHTF8, NELFB, DIPK1B, STIP1, PCYT2, GAPDH, ALDH18A1, NUCKS1, SF3A2, CHERP, PHRF1, IPO7, HNRNPAB, CSNK1G2, UNG, CDK2AP1, HNRNPUL2, PRRC2A, ELAVL1, FSCN1, PKM, MRPL12, NOTCH1, SMARCB1,
HNRNPUL1, SQLE, UBA1, HNRNPA0, KHDRBS1, SRRT, FZD9, ATXN2L, ATP2A2, RAI1, ATAD3A, APH1A, PACSIN3, RANGAP1, DHFR, HNRNPF, CHD4, HCFC1, DDX54, HDGF, MLEC, PRMT1, ZC3H7B, PRR12, PROB1,
SMARCD1, LYL1, MVD, FBL, ACTG1, SCAF1, ERF, WDR82, CCAR2, NRARP, DYNLL2, CEP131, TMEM109, RP11-216L13.21, NEURL4, ICMT, YWHAQ, RP11-434C1.4, ATP2A3, RPL7A, FDPS, VCP, RPL11, CDCA5, P2RY8,
DAZAP1, TACC3, SF3A1, AKT1, EEF1G, BLTP2, EIF3C, PES1, CCT4, NACC1, EIF4A1, LARP1, XRCC5, FAM168B, CTC-281F24.5, CFL1, MRPL57P3, RAVER1, SEC61A1, GRIK5, MSN, CBFA2T3, RNF144A, PSME3, AP1B1,
DCAF7, RP11-434H6.2, B3GNT3, CTB-50L17.10, PODXL2, PGK1, YBX1, NME4, SNRPB, UNC13D, SCRIB, SMARCA4, PKN1, PRRC2B, DUT, CCDC86, LRFN4, CPSF7, ADGRL1, SMG5, INTS1, CLSTN1, ZNF598, KDM5C, FAM78A,
LAPTM4B, KIFC1, HNRNPC, DNMT1, MACROH2A1, CALM3, STK25P1, PTGES3, PRKDC, AP000344.4, TMEM123, SBF1, GPSM1, PIEZO1, POLDIP2, PHGDH, SLC25A3, CPXM1, ZMIZ1, SND1, KLHDC3, STT3B, ARHGEF2, FMC1-LUC7L2, KLF16,
ITM2C, B4GALNT4, EIF4H, HNRNPL, LSM14B, SLC29A2, CCDC106, CARM1, EIF4G2, PRPF8, SNRPA, CTDSP2, IPO4, PLXND1, CCT2, TLE5, MCM4, KLRG2, RP4-559A3.7, UPF1, CIC, PPRC1, BTBD2, PYCR2, MTSS2,
SPN, LRRC20, KCNG2, GNA12, SLCO4A1, C21orf140, TOMM40, NUMA1, RPL4, TAF15, TNPO2, HNRNPA3, PCBP1, CERS1, KCNAB2, HNRNPD, ANKRD63, TMEM97, ZNF219, FEN1, GIT1, SART1, HYOU1, ATP1A1, ACTB
